# prothoracic femoral bract

Organism: Drosophila melanogaster
Source: FlyBase phenotype annotations (phenotypic class, or the anatomical structure affected)

Any bract (FBbt:00005180) that is part of some prothoracic femur (FBbt:00004667).

Genes whose perturbation gives this phenotype (2):
- Dll (Distal-less): Dll<17> (somatic clone) PMID:9303541
- dsh (dishevelled): dsh<1> PMID:8149913

Identifier: FBbt:00004270
Parent terms: is a bract; part of prothoracic femur
